# oculocerebrorenal syndrome

Organism: Drosophila melanogaster
Source: Alliance of Genome Resources disease annotations
Evidence codes: IEA electronic annotation

A syndrome that has material basis in mutation in the OCRL gene on chromosome Xq26 and that is characterized by hydrophthalmia, cataract, mental retardation, vitamin D-resistant rickets, amino aciduria, and reduced ammonia production by the kidney.

Associated genes (1):
- Ocrl (Oculocerebrorenal syndrome of Lowe): implicated via orthology, IEA based on OCRL (Hsa), Ocrl (Mmu)

Identifier: DOID:1056
Synonyms: cerebro oculo renal syndrome; cerebrooculorenal syndrome; Lowe Bickel syndrome; Lowe disease; Lowe oculocerebrorenal syndrome; Lowe syndrome
Parent terms: is a X-linked recessive disease; is a syndrome; is a renal tubular transport disease; is a Metabolic Brain Diseases, Inborn; is a Amino Acid Transport Disorders, Inborn; is a Multiple Abnormalities
